Gene set: MP_ABNORMAL_LEUKOCYTE_TETHERING_OR_ROLLING
Species: Mus musculus
Database: MSigDB 2026.2.Mm, Mammalian Phenotype Ontology
Description: anomaly in the transient adhesive interactions between leukocytes and endothelial cells lining blood vessels mediated primarily by selectins and which are typically the first step in cellular extravasation
Exact source: MP:0003627

Members (33):
Adam17, Adora2b, Aoc3, Arhgap25, B4gat1, Bmal1, Ccr2, Cd44, Cd82, Chst4, Edil3, F2rl1, F3, Fas, Fut4, Fut7, Galnt1, Gcnt1, Glg1, Icam1, Itgal, Itgam, Itgb7, Nos1, Nos3,
Sele, Sell, Selp, Selplg, Slc35c1, St3gal4, St3gal6, Vim
